malate metabolic process
Saccharomyces cerevisiae S288C, Gene Ontology annotations

The chemical reactions and pathways involving malate, the anion of hydroxybutanedioic acid, a chiral hydroxydicarboxylic acid. The (+) enantiomer is an important intermediate in metabolism as a component of both the TCA cycle and the glyoxylate cycle.

Identifier: GO:0006108
Synonyms: malate metabolism
Parent terms: is a dicarboxylic acid metabolic process
Aspect: biological process
Evidence codes: IBA biological aspect of ancestor; IEA electronic annotation

Genes annotated directly (4):
- MDH3 (malate dehydrogenase MDH3): involved in, IEA
- MDH1 (malate dehydrogenase MDH1): involved in, IEA
- MDH2 (malate dehydrogenase MDH2): involved in, IEA
- FUM1 (fumarase FUM1): involved in, IBA
